GO term: bile acid:sodium symporter activity
Species: Xenopus tropicalis
Database: Gene Ontology annotations
Description: Enables the transfer of a solute or solutes from one side of a membrane to the other according to the reaction: bile acid(out) + Na+(out) = bile acid(in) + Na+(in).
Identifier: GO:0008508
Synonyms: sodium/bile acid symporter activity
Parent terms: is a organic acid:sodium symporter activity; is a bile acid transmembrane transporter activity; is a secondary active monocarboxylate transmembrane transporter activity
Aspect: molecular function
Evidence codes: IBA biological aspect of ancestor

Genes annotated directly: enables, IBA (5):
slc10a1, slc10a2, slc10a3, slc10a4, slc10a6
